Organism: Homo sapiens
Source: KEA3, ARCHS4.coexp library
Content: genes co-expressed with the kinase across public RNA-seq samples

Co-expressed genes (300):
ACAP1, ACRBP, ADGRE2, AIF1, ALOX12, ANKRD36, ANKRD44, AP4S1, APBB1IP, AQP6, ARHGAP15, ARHGDIB, ARHGEF6, ARL11, ARL2BPP10, ATAD3C, BCAS4, BEND2, BICDL1, BIN2, BTK, CA5B, CARD16, CARD19, CARD8,
CAT, CAVIN2, CCDC175, CD226, CD244, CD34, CD37, CD74, CD84, CELF2, CHADL, CHRNE, CHST11, CHST12, CIRSR, CLEC1B, CMC2, CMTM5, CNTRL, COMT, CXCR2P1, CYB5R4, CYTL1, DAPP1, DDTL,
DDX11L10, DDX11L2, DDX11L9, DMAC2L, DND1, DOCK10, DOCK2, DOCK8, DYTN, ELF1, ELMO1, ELOCP13, ELOCP15, ELOCP8, ELOCP9, ELOVL7, F2RL3, FAAP20, FAM228B, FAM30B, FAM30C, FCER1G, FERMT3, FLI1, FNBP1,
FYB1, GALR1, GAPT, GCSAML, GFI1B, GGTA1P, GIT2, GMFG, GNA15, GP1BA, GP1BB, GP6, GP9, GRAP2, GUCY1A1, HACD4, HCLS1, HLA-DMA, HLA-DPB1, HLA-DQA1, HSH2D, HYPK, ICAM2, IGHD1-1, IGHD1-14,
IGHD1-20, IGHD1-26, IGHD1-7, IGHD1OR15-1A, IGHD1OR15-1B, IGHD2-21, IGHD3OR15-3A, IGHD3OR15-3B, IGHD4-11, IGHD4-17, IGHD4-23, IGHD4-4, IGHD4OR15-4A, IGHD4OR15-4B, IGHD5-12, IGHD5-18, IGHD5-24, IGHD5-5, IGHD5OR15-5A, IGHD5OR15-5B, IGHD6-13, IGHD6-19, IGHD6-25, IGHD6-6, IGHD7-27,
IGHV1OR16-2, IGHVII-67-1, IGHVIII-22-2, IGHVIII-25-1, INKA1, INPP5D, IQGAP2, IRAK3, ITGA2B, ITGA4, KIF2A, KIR2DS5, KIR3DX1, KLHL6, KRTAP5-14P, LAIR1, LAPTM5, LAT2, LCP1, LCP2, LGALS9, LIMS1, LIMS3, LMO2, LPO,
LRRC70, LRRFIP1, LTB4R2, LYL1, LYN, MACROH2A1, MAP3K7CL, MAP4K2, MARCHF2, MAX, MBNL1, MCTP1, MED15P9, METTL2B, MFNG, MINDY1, MLH3, MPL, MPP1, MPV17L, MRPL57, MSRA, MYB, MYO1G, N4BP2L1,
NFE2, NMI, NMTRS-TGA3-1, NT5C3A, NT5M, OR51H2P, ORAI2, ORC4, P2RX1, P2RX5-TAX1BP3, P2RX7, PARVG, PDCD6IPP2, PET100, PF4, PIK3AP1, PIK3CG, PKD1L2, PLA2G12A, PLAC8, PLEK, PLEKHO1, PNRC1, PPBP, PRAM1,
PRICKLE4, PRKCB, PRSS57, PSTPIP2, PTCRA, PTGIR, PTGS1, PTPN18, PTPN6, PTPRC, PTPRE, RAB31, RAB37, RAC2, RCSD1, RGS10, RGS18, RILPL2, RNF125, RNPC3, RPL22L1, RPL37, RPS13P2, RPS27L, RPSAP60,
RSU1, RUFY1, SCD5, SCLT1, SCRG1, SDCCAG8, SELL, SELP, SEPTIN6, SERPINB1, SGK3, SH3BGRL, SH3KBP1, SHOX, SKAP2, SLA2, SLC12A6, SLC39A3, SLC39A4, SLC9A4, SLFN12L, SMDT1, SMIM3, SP100, SP110,
SPINK2, SPN, SRSF8, ST8SIA6, STAG3L3, STK10, SVIP, SYK, TBXA2R, TBXAS1, TCEANC2, TCF23, TESPA1, TET2, TLR5, TMEM40, TMEM91, TNFSF13B, TNR, TPRXL, TRAPPC3L, TRAPPC5, TRBD1, TRDD1, TRDD2,
TRDD3, TREML1, TRIM38, TRIM58, TRIM60P10Y, TRIM73, TSPAN10, TSPAN32, TSPY16P, TSPY21P, TTC7B, TUBB1, UBA7, UBXN11, UNC13D, USP4, WHAMMP2, WHAMMP3, WIPF1, YWHAEP2, ZFP36L2, ZNF713, ZNF726, ZNF785, ZNF840P

Kinase: TAOK3 (TAO kinase 3)
